Organism: Nakaseomyces glabratus CBS 138
Source: Gene Ontology annotations
Aspect: biological process
Evidence codes: IEA electronic annotation

Genes annotated directly (1):
- CAGL0L09108g: acts upstream of or within, IEA

GO term: propionate catabolic process
The chemical reactions and pathways resulting in the breakdown of propionate, the anion derived from propionic acid.
Identifier: GO:0019543
Synonyms: propionate breakdown; propionate catabolism; propionate degradation
Parent terms: is a propionate metabolic process; is a short-chain fatty acid catabolic process
